Gene list: PMC10363146-41598 2023 38681 MOESM1 ESM.pdf-343-SP110 SP110
Species: Homo sapiens
Database: Enrichr library Rummagene transcription factors
Study: PMC10363146
Set type: gene sets mined from supplementary tables of open-access papers
Resource: https://rummagene.com/

Genes (27):
ACTA1 ACTB ADAM8 AHDC1 ALOX15 ARRDC3 CCR7 CDV3 CENPI DKC1 EHD2 GFOD2 GUCY1A2 IDH1 IL17RA KERA KRT32 MAML1 MCTP1 NES NLRP3 RNASE2 RNASE3 SAMSN1 SLC11A1
SPEN ZNF597
